Organism: Macaca mulatta
Source: Gene Ontology annotations
Aspect: biological process
Evidence codes: IEA electronic annotation

Genes annotated directly: involved in, IEA (5):
BOD1, CENPA, CTCF, HASPIN, RB1

Further genes annotated to more specific terms (12):
- AURKB (aurora kinase B)
- BUB3 (BUB3 mitotic checkpoint protein)
- CDK1 (cyclin dependent kinase 1)
- CHAMP1 (chromosome alignment maintaining phosphoprotein 1)
- IK (IK cytokine)
- KNL1 (kinetochore scaffold 1)
- KNTC1 (kinetochore associated 1)
- MTBP (MDM2 binding protein)
- RCC2 (regulator of chromosome condensation 2)
- SPDL1 (spindle apparatus coiled-coil protein 1)
- ZW10 (zw10 kinetochore protein)
- ZWILCH (zwilch kinetochore protein)

GO term: protein localization to chromosome, centromeric region
Any process in which a protein is transported to, or maintained at, the centromeric region of a chromosome.
Identifier: GO:0071459
Synonyms: protein localisation to chromosome, centromeric region; protein localization to centromere; protein localization to chromosome, centric region
Parent terms: is a protein localization to chromosome
Child terms with annotated genes: protein localization to kinetochore (12)
